# DMRT1 (doublesex and mab-3 related transcription factor 1)

Organism: Homo sapiens
Source: ChEA3 tissue library, muscle
Content: genes co-expressed with the factor in samples of this tissue

Co-expressed genes (300):
RNASE9, RP11-618I10.2, ZNF965P, RP11-1E11.2, CTC-499B15.1, RP6-22P16.1, GK2, ACTR3BP2, TAAR2, G6PC2, TMPRSS3, THAP12P5, RP11-626K17.5, TENT5D, SLC17A3, CFHR4, RP11-59E19.3, CYLC1, GABRR3, CLEC6A, RP11-64C12.3, SERPINI2, SPATA16, RP11-545J16.1, FRG2DP,
MUC7, UGT2B29P, ZNF733P, AE000660.4, FCRL4, DYNAP, USP8P1, MARK2P11, ZNF101P1, OR5V1, FSHB, RP11-448K10.1, GXYLT1P3, CTAGE16P, HTR2C, ZNF804B, MTND4P27, ZNF355P, GALNTL5, TSEN2P1, MTND5P27, MTCYBP15, LARP1BP1, MAGEB16, LDHBP3,
CHIAP2, RP11-234B24.5, ST18, PSMC1P13, SPATA31D5P, KRTAP24-1, RP1-274L7.4, OTP, SLC9B1P4, SCML4, RP11-536C10.10, AC092646.1, OR5AM1P, SLITRK2, TTLL9, CLLU1, OR6C70, RP11-521C20.1, SLCO1B1, SALL1P1, ARMC3, MTCYBP20, AC152010.1, COL6A5, AMER2,
OR2H1, CTD-2311M21.2, RSU1P2, SLC39A12, ZNF571, OR5M7P, FBXO47, OR5M2P, AC005609.2, ADGRG4, RP11-1134I14.2, ZPBP2, SPATA31A5, OR4C15, BNIP3P41, OR8J3, ANKRD31, ARHGAP42P3, USH2A, LALBA, ENTHD1, CYP7A1, TMEM207, RP11-341D18.2, ACSM2B,
CYP4A22, ANAPC1P1, ADAM2, TAF1L, NXF4, HHLA1, ZSCAN30, OPRM1, CFAP69, RP11-93O17.1, RP11-241F15.3, PIWIL1, TRPC5, OR9K2, AP002962.1, DCAF4L2, RP11-191H23.1, RP11-557C9.1, C1orf87, OR5D2P, MTCYBP12, OR4A5, BRS3, CCDC169, INO80C,
OR4L1, MARK2P10, VN1R92P, MTND1P10, THAP12P4, OR4F17, CFHR5, TMPRSS11A, LRTM3, TEDDM1, PLA2G4D, ADH4, OR5H15, RP11-747I9.1, TESPA1, MC2R, CSMD3, SLC15A5, ADAM7, RP13-395E19.4, AC000374.1, DLGAP2, RP4-791C19.1, RBPJP5, ADAM18,
GNL2P1, ZNF519, GOLGA8CP, FCRL5, CDH7, TRAPPC3L, USP26, RP11-749H20.3, IGFL4, ATP5F1AP10, PNPLA1, MAB21L3, PPIAL4G, HRG, REDIC1, ADIPOR1P1, TMPRSS15, MAGEB6B, GOLGA8F, CNGB3, TCP11X2, GABRG1, GRAMD4P3, ARHGAP42P1, GAD2,
MOBP, EXD1, DCDC1, AC105342.1, AC125634.1, OR10T2, KLRD1, SRD5A1, ZDHHC15, HTN1, HCFC2P1, HLA-DQA1, TOPORSLP, TOPAZ1, NLRP5, XRCC2, USP9YP3, NIBAN3, CCDC122, CCDC125, RP11-536C10.3, TPH2, IL5RA, GOLGA2P1, C18orf63,
INTU, RP11-8L8.1, NXNL2, USP17L22, PARP15, ABCC13, AC073065.3, TPM3P9, CCDC30, HSPA8P17, CD226, KYNU, RGS13, RP11-101E19.7, LRRK1, FAM228B, CYP46A1, OR2L5, ANKRD20A3P, AOX3P, MIPOL1, AL023806.1, SSX3, KPNA5, RFX4,
ZNF471, TOGARAM2, TBC1D8B, FRK, CYSLTR1, CPN2, THUMPD1, CDH9, ATP5MGL, ASB3, ASTN2, IQCF3, KCNV1, BLOC1S6, SLC30A8, TDRD15, WDPCP, NME7, ZNF72BP, SCN1A, RP11-51C14.1, SLFN12L, ANKRD36BP2, DUX4L13, ELAVL4,
AL672296.1, L2HGDH, SKINT1L, AC008565.1, PAPOLB, OR11A1, RP5-828K20.1, TMEM45A, DACH2, OFCC1, SLC25A3P1, ODF2L, SLC17A6, CTD-2554C21.2, TERB2, CFAP54, CYB5R4, TERF1P2, KIAA1328, LDHAL6CP, C12orf76, PABPC1P12, POTEC, SULT1B1, NPB,
WHAMMP2, FBXO24, MARK2P15, VN2R3P, GOLGA8J, ATP10B, FAM241A, PDE6A, ANKRD20A8P, PCDHA4, SLC14A2, AKR1B15, SIGLEC8, ORC4, STK33, UMODL1, GS1-54N10.1, ZC3H11D, SULT1C5P, NANOGP1, GRM4, MTRFR, KLHL6, SRRM4, FSIP2
